Organism: Bos taurus
Source: Gene Ontology annotations
Aspect: molecular function
Evidence codes: IEA electronic annotation

Genes annotated directly (1):
- SULT1C3: enables, IEA

GO term: alcohol sulfotransferase activity
Catalysis of the reaction: 3'-phosphoadenosine 5'-phosphosulfate + an alcohol = adenosine 3',5'-bisphosphate + an alkyl sulfate.
Identifier: GO:0004027
Synonyms: alcohol sulphotransferase activity
Parent terms: is a sulfotransferase activity
